positive regulation of toll-like receptor 7 signaling pathway
Canis lupus familiaris, Gene Ontology annotations

Any process that activates or increases the frequency, rate, or extent of toll-like receptor 7 signaling pathway.

Identifier: GO:0034157
Synonyms: positive regulation of TLR7 signaling pathway; positive regulation of toll-like receptor 7 signalling pathway
Parent terms: is a regulation of toll-like receptor 7 signaling pathway; is a positive regulation of pattern recognition receptor signaling pathway; is a positive regulation of intracellular signal transduction
Regulates: positively regulates toll-like receptor 7 signaling pathway
Aspect: biological process
Evidence codes: IEA electronic annotation

Genes annotated directly (2):
- PTPN22 (protein tyrosine phosphatase non-receptor type 22): involved in, IEA
- RSAD2 (radical S-adenosyl methionine domain containing 2): involved in, IEA
